# endoplasmic reticulum tubular network membrane organization

Organism: Schizosaccharomyces pombe
Source: Gene Ontology annotations
Aspect: biological process
Evidence codes: EXP inferred from experiment; IMP mutant phenotype; ISO sequence orthology

A process that is carried out at the cellular level which results in the assembly, arrangement of constituent parts, or disassembly of the endoplasmic reticulum (ER) tubular network membrane.

Genes annotated directly (5):
- hva22 (ER membrane organization protein, HVA22/TB2/DP1 family protein): involved in, EXP PMID:37939137
- lnp1 (protein lunapark): involved in, ISO
- rtn1 (reticulon Rtn1): involved in, IMP PMID:20434336
- tts1 (tetra-spanning protein 1): involved in, IMP PMID:20434336
- yop1 (ER membrane protein DP1/Yop1): involved in, IMP PMID:20434336

Identifier: GO:1990809
Parent terms: is a endoplasmic reticulum tubular network organization; is a endoplasmic reticulum membrane organization
